Organism: Mus musculus
Source: MSigDB 2026.2.Mm, Mammalian Phenotype Ontology

Members (17):
Atp5if1 Atpaf1 Cacna1s Chchd2 Fxn Hoxa11os Mfn2 Micu2 mt-Tl1 Ndufs6 Ostn Pla2g6 Ppa1 Prkn Pus1 Serac1 Vps35

Set: MP_DECREASED_MITOCHONDRIAL_SIZE
reduced size of the cellular organelles responsible for energy production
Exact source: MP:0011631
